Absence Seizures
Homo sapiens, DisGeNET, curated associations

UMLS: C4316903
Class: Disease or Syndrome

Associated genes (102):
- SLC2A1 (solute carrier family 2 member 1): score 0.42; CTD; 3 papers
- MECP2 (methyl-CpG binding protein 2): score 0.40; CTD; 1 papers
- SLC6A1 (solute carrier family 6 member 1): score 0.40; CTD; 1 papers
- CDKL5 (cyclin dependent kinase like 5): score 0.40; CTD; 1 papers
- PNKP (polynucleotide kinase 3'-phosphatase): score 0.40; CTD; 1 papers
- SLC12A5 (solute carrier family 12 member 5): score 0.40; CTD; 1 papers
- PIGM (phosphatidylinositol glycan anchor biosynthesis class M): score 0.40; CTD; 1 papers
- HCN1 (hyperpolarization activated cyclic nucleotide gated potassium channel 1): score 0.40; CTD; 1 papers
- PVALB (parvalbumin): score 0.32; CTD; 1 papers
- HTR1A (5-hydroxytryptamine receptor 1A): score 0.31; CTD; 3 papers
- NPY (neuropeptide Y): score 0.31; CTD; 3 papers
- OPRM1 (opioid receptor mu 1): score 0.31; CTD; 2 papers
- ABAT (4-aminobutyrate aminotransferase): score 0.30; CTD; 1 papers
- ACAT1 (acetyl-CoA acetyltransferase 1): score 0.30; CTD; 1 papers
- ACHE (acetylcholinesterase (Yt blood group)): score 0.30; CTD; 2 papers
- ADCYAP1 (adenylate cyclase activating polypeptide 1): score 0.30; CTD; 1 papers
- ADORA2A (adenosine A2a receptor): score 0.30; CTD; 1 papers
- ADRA1B (adrenoceptor alpha 1B): score 0.30; CTD; 1 papers
- AGT (angiotensinogen): score 0.30; CTD; 1 papers
- ALAD (aminolevulinate dehydratase): score 0.30; CTD; 1 papers
- ALPL (alkaline phosphatase, biomineralization associated): score 0.30; CTD; 2 papers
- APEX1 (apurinic/apyrimidinic endodeoxyribonuclease 1): score 0.30; CTD; 1 papers
- APOE (apolipoprotein E): score 0.30; CTD; 1 papers
- ATP7A (ATPase copper transporting alpha): score 0.30; CTD; 1 papers
- BCHE (butyrylcholinesterase): score 0.30; CTD; 3 papers
- BDNF (brain derived neurotrophic factor): score 0.30; CTD; 3 papers
- CAT (catalase): score 0.30; CTD; 3 papers
- CCK (cholecystokinin): score 0.30; CTD; 1 papers
- CHAT (choline O-acetyltransferase): score 0.30; CTD; 1 papers
- CHRM1 (cholinergic receptor muscarinic 1): score 0.30; CTD; 5 papers
- CHRNA3 (cholinergic receptor nicotinic alpha 3 subunit): score 0.30; CTD; 1 papers
- CHRNA4 (cholinergic receptor nicotinic alpha 4 subunit): score 0.30; CTD; 2 papers
- CHRNA5 (cholinergic receptor nicotinic alpha 5 subunit): score 0.30; CTD; 2 papers
- CHRNA7 (cholinergic receptor nicotinic alpha 7 subunit): score 0.30; CTD; 5 papers
- CHRNB4 (cholinergic receptor nicotinic beta 4 subunit): score 0.30; CTD; 2 papers
- CLU (clusterin): score 0.30; CTD; 1 papers
- ABCC2 (ATP binding cassette subfamily C member 2): score 0.30; CTD; 1 papers
- CNR1 (cannabinoid receptor 1): score 0.30; CTD; 1 papers
- CRH (corticotropin releasing hormone): score 0.30; CTD; 6 papers
- CYP11A1 (cytochrome P450 family 11 subfamily A member 1): score 0.30; CTD; 1 papers
- DRD1 (dopamine receptor D1): score 0.30; CTD; 2 papers
- DRD2 (dopamine receptor D2): score 0.30; CTD; 3 papers
- DRD3 (dopamine receptor D3): score 0.30; CTD; 1 papers
- FAAH (fatty acid amide hydrolase): score 0.30; CTD; 1 papers
- FGF2 (fibroblast growth factor 2): score 0.30; CTD; 1 papers
- FOXG1 (forkhead box G1): score 0.30; CTD; 1 papers
- FOS (Fos proto-oncogene, AP-1 transcription factor subunit): score 0.30; CTD; 4 papers
- GABRA5 (gamma-aminobutyric acid type A receptor subunit alpha5): score 0.30; CTD; 1 papers
- GAD2 (glutamate decarboxylase 2): score 0.30; CTD; 2 papers
- GAMT (guanidinoacetate N-methyltransferase): score 0.30; CTD; 1 papers
- GNB3 (G protein subunit beta 3): score 0.30; CTD; 1 papers
- GRIK1 (glutamate ionotropic receptor kainate type subunit 1): score 0.30; CTD; 1 papers
- HTR1B (5-hydroxytryptamine receptor 1B): score 0.30; CTD; 1 papers
- IDH2 (isocitrate dehydrogenase (NADP(+)) 2): score 0.30; CTD; 1 papers
- IFNB1 (interferon beta 1): score 0.30; CTD; 1 papers
- IL1B (interleukin 1 beta): score 0.30; CTD; 1 papers
- IL6 (interleukin 6): score 0.30; CTD; 1 papers
- IMPA1 (inositol monophosphatase 1): score 0.30; CTD; 1 papers
- INS (insulin): score 0.30; CTD; 2 papers
- KCNA2 (potassium voltage-gated channel subfamily A member 2): score 0.30; CTD; 1 papers
- KCNJ11 (potassium inwardly rectifying channel subfamily J member 11): score 0.30; CTD; 1 papers
- KCNQ2 (potassium voltage-gated channel subfamily Q member 2): score 0.30; CTD; 1 papers
- LEP (leptin): score 0.30; CTD; 1 papers
- LETM1 (leucine zipper and EF-hand containing transmembrane protein 1): score 0.30; CTD; 1 papers
- MT3 (metallothionein 3): score 0.30; CTD; 1 papers
- NGF (nerve growth factor): score 0.30; CTD; 1 papers
- NGFR (nerve growth factor receptor): score 0.30; CTD; 1 papers
- NOS1 (nitric oxide synthase 1): score 0.30; CTD; 1 papers
- NOS2 (nitric oxide synthase 2): score 0.30; CTD; 1 papers
- OPRK1 (opioid receptor kappa 1): score 0.30; CTD; 2 papers
- OXT (oxytocin/neurophysin I prepropeptide): score 0.30; CTD; 6 papers
- PAM (peptidylglycine alpha-amidating monooxygenase): score 0.30; CTD; 1 papers
- PDYN (prodynorphin): score 0.30; CTD; 1 papers
- POLG (DNA polymerase gamma, catalytic subunit): score 0.30; CTD; 2 papers
- POMC (proopiomelanocortin): score 0.30; CTD; 6 papers
- PRKCD (protein kinase C delta): score 0.30; CTD; 1 papers
- PTGS2 (prostaglandin-endoperoxide synthase 2): score 0.30; CTD; 1 papers
- REST (RE1 silencing transcription factor): score 0.30; CTD; 1 papers
- SLC1A1 (solute carrier family 1 member 1): score 0.30; CTD; 1 papers
- SLC6A2 (solute carrier family 6 member 2): score 0.30; CTD; 1 papers
- SLC8A1 (solute carrier family 8 member A1): score 0.30; CTD; 1 papers
- SLC8A3 (solute carrier family 8 member A3): score 0.30; CTD; 1 papers
- SOD2 (superoxide dismutase 2): score 0.30; CTD; 1 papers
- SST (somatostatin): score 0.30; CTD; 3 papers
- SSTR2 (somatostatin receptor 2): score 0.30; CTD; 1 papers
- SYN2 (synapsin II): score 0.30; CTD; 1 papers
- TBCD (tubulin folding cofactor D): score 0.30; CTD; 1 papers
- TCF4 (transcription factor 4): score 0.30; CTD; 1 papers
- TRH (thyrotropin releasing hormone): score 0.30; CTD; 2 papers
- TSC1 (TSC complex subunit 1): score 0.30; CTD; 1 papers
- TSC2 (TSC complex subunit 2): score 0.30; CTD; 2 papers
- SLC30A1 (solute carrier family 30 member 1): score 0.30; CTD; 1 papers
- MPDZ (multiple PDZ domain crumbs cell polarity complex component): score 0.30; CTD; 1 papers
- NRP2 (neuropilin 2): score 0.30; CTD; 1 papers
- SIGMAR1 (sigma receptor chaperone 1): score 0.30; CTD; 1 papers
- GHRL (ghrelin and obestatin prepropeptide): score 0.30; CTD; 1 papers
- RBFOX1 (RNA binding fox-1 homolog 1): score 0.30; CTD; 1 papers
- CNNM2 (cyclin and CBS domain divalent metal cation transport mediator 2): score 0.30; CTD; 1 papers
- PLPPR1 (phospholipid phosphatase related 1): score 0.30; CTD; 1 papers
- SLC17A7 (solute carrier family 17 member 7): score 0.30; CTD; 1 papers
- MIB1 (MIB E3 ubiquitin protein ligase 1): score 0.30; CTD; 1 papers
- D2HGDH (D-2-hydroxyglutarate dehydrogenase): score 0.30; GENOMICS_ENGLAND; 0 papers
